Organism: Homo sapiens
Source: Harmonizome
Biomolecular interactions between metabolites and proteins, such as processing enzymes, curated from literature

ENPP2 (LysoPE(24:1(15Z)/0:0))
CYP2D6, CYP3A4 (Lomustine)
TXNRD1, TXNRD2, TXNRD3 (Methylselenic acid)
LDHA, LDHAL6A, LDHAL6B, LDHB, LDHC (L-Lactic acid)
PIPOX (Pipecolic acid; A piperidinemonocarboxylic acid in which the carboxy group is located at position C-2. (Chemical Entities of Biological Interest Ontology, CHEBI_17964))
CDIPT, CDS1, CDS2, PGS1 (CDP-DG(16:0/16:0))
NUDT2 (Diguanosine tetraphosphate)
CYP2C8, CYP2C9, CYP2E1, CYP3A4 (Sulfadiazine; A sulfonamide consisting of pyrimidine with a 4-aminobenzenesulfonamido group at the 2-position. (Chemical Entities of Biological Interest Ontology, CHEBI_9328))
VKORC1 (Oxidized dithiothreitol)
AR, CYP2C19, CYP2C9, CYP2D6, CYP3A4 (Bicalutamide; A sulfone that is an oral non-steroidal antiandrogen used in the treatment of prostate cancer and hirsutism. (Chemical Entities of Biological Interest Ontology, CHEBI_3090))
AOX1, CYP1A2, CYP3A4, XDH (Pyrazinamide)
CYP2D6, HRH1 (Mepyramine; An ethylenediamine derivative that is ethylenediamine in which one of the amino nitrogens is substituted by two methyl groups and the remaining amino nitrogen is substituted by a 4-methoxybenzyl and a pyridin-2-yl group. (Chemical Entities of Biological Interest Ontology, CHEBI_6762))
AOX1 (Cotinine; An N-alkylpyrrolidine that consists of N-methylpyrrolidinone bearing a pyridin-3-yl substituent at position C-5 (the 5S-enantiomer). It is an alkaloid commonly found in Nicotiana tabacum. (Chemical Entities of Biological Interest Ontology, CHEBI_68641))
SLC22A1, SLC22A6, SLC22A7 (Ganciclovir; An oxopurine that is guanine substituted by a [(1,3-dihydroxypropan-2-yl)oxy]methyl group at position 9. Ganciclovir is an antiviral drug used to treat or prevent AIDS-related cytomegalovirus infections. (Chemical Entities of Biological Interest Ontology, CHEBI_465284))
APOH, CRLS1, LCLAT1 (CL(20:4(5Z,8Z,11Z,14Z)/20:3(8Z,11Z,14Z)/18:2(9Z,12Z)/16:1(9Z)))
AVPR1A, AVPR2, CYP3A4 (Conivaptan)
ABCC1, PLA2G4A, TOP2A, UGT2B7 (Epirubicin)
HMBS, UROS (Hydroxymethylbilane)
CYP2D6, HRH1 (Triprolidine)
DHDH (Naphthalene-1,2-diol; A naphthalenediol that has formula C10H8O2. (Chemical Entities of Biological Interest Ontology, CHEBI_17435))
DPYD, TYMP (Thymine; A pyrimidine nucleobase that is uracil in which the hydrogen at position 5 is replaced by a methyl group. (Chemical Entities of Biological Interest Ontology, CHEBI_17821))
DHCR24, EBP (5a-Cholest-8-en-3b-ol)
ATP4A, ATP4B, CYP2C19, CYP3A4 (Rabeprazole; A sulfoxide that has formula C18H21N3O3S. (Chemical Entities of Biological Interest Ontology, CHEBI_8768))
APOH, CRLS1, LCLAT1 (CL(22:6(4Z,7Z,10Z,13Z,16Z,19Z)/18:2(9Z,12Z)/18:1(11Z)/18:1(9Z)))
GSTT2 (Estrone-2,3-quinone)
CYP2C8, CYP2D6, CYP3A4, CYP3A5, KCNH2 (Halofantrine)
ABCB1, CYP1A2, CYP2B6, CYP3A4 (Roxithromycin)
CYP2D6, HRH1 (Hydroxyzine; A N-alkylpiperazine that is piperzine in which the nitrogens atoms are substituted by 2-(2-hydroxyethoxy)ethyl and (4-chlorophenyl)(phenyl)methyl groups respectively. (Chemical Entities of Biological Interest Ontology, CHEBI_5818))
CHRM1, HRH2 (Methantheline)
HADHA ((6Z,9Z,12Z,15Z,18Z)-3-Hydroxytetracosapenta-6,9,12,15,18-enoyl-CoA; A polyol that has formula C45H72N7O18P3S. (Chemical Entities of Biological Interest Ontology, CHEBI_80482))

Collection: HMDB Metabolites of Enzymes
